Organism: Homo sapiens
Source: ChEA3, ENCODE ChIP-seq library
Content: genes bound by the factor in one ENCODE ChIP-seq experiment

Putative targets (1896):
RORC, PTPRE, OTUD7B, PRSS27, SLC11A2, VEZF1, TDRD5, AQP3, LINC00525, PRCC, KLHDC10, ACTR1B, ATP6V0A2, LDAF1, TRPS1, DCAF4, CDH26, SNORA57, TBK1, MIR3178, CENPA, RAET1E, RHBDD2, XIAP, SP5,
MIR205HG, SCUBE2, CMYA5, METTL13, POLR1C, IL2RB, BMP7, ATR, AMOTL2, CYP1B1, ZFYVE28, ATL2, MYL12A, CCM2, HINT1, CCN2, CDC73, CIBAR1-DT, ZNF107, TMEM205, TMPRSS11F, BAZ1A, GNG3, GPR39, HACL2,
ZBED6, NOL8, EHF, YLPM1, PKP4, TNFSF15, GRHL2, KIAA0319, PSMD5, PTGR2, BRD3, MS4A7, NUBPL, HES1, PDE8A, OLFML3, SLC75A1, TDRD12, DAP3, CYP4F11, GSTCD, SLC39A6, SGCA, PHTF1, FAM117B,
USP10, PTPN4, RNF103, KEAP1, DPPA2, NFX1, NT5DC3, SLC36A1, SNRPD1, CCDC148, SLC13A2, S100A10, MIR630, ACAD10, SEMA3E, CSDE1, DSCAML1, ASPM, SPPL2A, CBLN4, TBX4, SNORD19, MLLT10P1, SYCN, MIR4492,
POLR3B, PRRC1, PCMT1, MIR330, ERAP2, RABEPK, MIR548AD, PPP1R26, OPA1, FRS2, TGFB2, SCMH1, KCNG4, MIR181D, PHOSPHO2, NUDT9, NBPF1, NMUR2, TBX2, MINDY1, RGS16, KLRF2, GALNT3, CEBPB, SLC25A19,
CHPT1, H2AC6, FANK1, FAM201A, IKBKG, FRYL, PRPF38B, PSMG1, NBN, STC1, PLD1, DERA, EFNA4, CSTF1, CDHR1, RNU4ATAC, SIK1, MICOS10, KIAA0825, ENC1, SERP1, DGAT1, KLC2, NAALADL2, ZNF853,
ZNF395, MIR3127, KMT2A, ALOXE3, ANXA3, WDR20, THEM4, ZNF227, CD55, MNMIP1, ANKRD18A, SNORA5A, IQCK, POLR3G, ADAT2, RNU11, CHD9, ZBTB7B, HBP1, BOP1, ALDH3B2, MRPL30, SNORA11B, HIVEP1, GARIN2,
MAML3, GPRC5C, MMP16, DOCK11, ARFGAP3, WDR74, WBP4, LSM14A, NFE2L2, FDPS, RPS20, ADIPOQ, PLS1, RBM27, IDH1, LNPEP, UACA, LINC00323, VIRMA, LACC1, NAT8B, CTSH, CMPK2, COIL, SLC25A30,
DOK7, HSD17B4, SLC1A5, TARS1, CYRIB, PRXL2A, KMT2E, TMBIM4, EPPK1, NRAS, SGMS2, STS, SERPINA1, COX7C, AHSA1, ATP6V0A1, TBL1XR1, ZFP36L2, CRYZL1, PTK6, USP54, KRT80, EFHB, RAD52, APRT,
ARL6IP6, ARNT, RPL26, MIR4429, MIR155, EVPLL, AFG2A, C2CD5, PSPC1, ZNF568, MTRF1L, SLC22A5, ALG10, PPP1R15A, TPRKB, AAK1, MIR211, SLC35E2A, RBL2, FDFT1, AGXT, RAB2B, LYRM1, SCGB2B3P, NEUROG3,
CHD1L, ADAMTS9-AS2, KRTAP5-10, SULT2B1, CA14, ZNF613, NR2F2, CLIP4, TTC3, TPM3, BOK, CRKL, MOB4, RAB9B, ASH1L, JMJD6, MIR4651, FFAR2, SNRNP200, ITPKC, PSMC4, ZC3H15, SEMA3B, SNORD45B, ZNF526,
TOGARAM1, PIGP, USP34, DENND2D, TANC2, TMEM161B, SLC20A1, FUNDC2, CIBAR1, APIP, ADO, XYLT1, ITSN2, HMOX2, CAPN11, NIF3L1, KMO, FTCDNL1, NEBL, HEATR4, NUDT6, SRCIN1, PADI3, THOC7, SNORD88A,
CYP27A1, SLF1, ERCC6, ORAI3, EMP2, GEM, PNRC1, TP53INP1, CFAP45, FAM53B, SEMA4B, CAST, AAGAB, VIPR1, DRD5, CRPPA, ZSCAN30, AP4E1, IREB2, OR8S1, RNF207, RNASE4, IL27, TENT5C, ILF3,
SLITRK6, ELOVL4, TFPI, PRKACA, GMEB1, SYT8, IGSF9, TFAP2A, BST2, RNF223, GEMIN8, C1QBP, SNX13, HIVEP2, SPNS3, ZNF736, MRI1, CAPN8, LCP1, MIR937, PNN, PPIL3, MYO6, SLC2A3, MIR4505,
HMGA1P7, VEPH1, ZNF292, SPARC, SNORD124, KRT18, H4C5, SCRIB, REEP4, SELENOP, EFNA3, HLA-DRB6, RHOD, LINC00339, ZNG1C, MDH1, CACYBP, MIR3122, ST6GALNAC1, GPR87, CTDSP1, ZNF281, HCFC1R1, RNF19A, GNAI1,
MTMR1, MGST1, PRSS22, ATP5IF1, ARL13B, CEMP1, LY6E, KLLN, SYT12, FRA10AC1, SCARNA27, BSG, RASSF3, ATAD2, GGA1, MIRLET7I, PLA2G6, MPP7, SRSF1, APEX1, DBF4B, BCAS4, DNAH3, MIR4450, EFNA1,
PRR15L, INO80, TRAPPC9, NFYC, SNX3, PTPRH, IVL, STON2, LINC00189, MIR548H4, ST6GAL1, ZNF750, MITD1, DHCR24, ELMOD2, FAM3C, ETFA, GBP2, NAPEPLD, ZNF212, MIR548H2, ELOVL2, KCNK6, GABPB1, UPK1A,
SS18, HMGB2, MIR4476, ODAM, TPD52L1, INHA, MTUS1, TSC22D2, TOX4, TNNI3, TMEM41A, SRP72, TRIM37, SNORD49B, PIM1, RBM47, B4GALNT3, YY1AP1, MRPL57, MYADM, PGAP6, ESRP2, FRY, SF3B4, TFAP2C,
MIR4251, KCTD15, ARSK, CLDN24, PRKAG2, APPBP2, SNAR-E, MT2A, SNAI3, ATXN2L, CLIP1, DOP1B, PDZD7, VESTAR, VAMP5, MLPH, TSPEAR, MIR4708, FAM131A, SNX29, PDS5A, TRIM45, ZNF433, SVIL, ST6GALNAC4,
VPS26C, FAM50A, PSME4, PRLR, SLC19A2, RMI2, PLA2G4B, CEACAM22P, SNORD138, CENPL, HEATR5A, DPY19L2P1, RMND1, PEX26, VAMP2, MCM4, HUS1, PPP1R35, CXXC5, TRIM41, SCAF8, DSTN, MGST3, BCL2L2-PABPN1, SYTL5,
GOLT1A, CYB5R4, CEP290, CTCF, OSGEP, MIR1251, DUSP2, MIR4738, SNORD75, PLEKHB2, ARHGEF6, KLHL41, PKP1, ATIC, ZNF669, SNORA5C, PIK3CA, DKK1, FSCN1, KLK6, GSE1, ARL8A, FRG1, SLC25A26, ESF1,
CNPY1, MAL, AGAP3, SCYL3, PIGC, LY6D, MAPK10, DMXL1, TRIB1, SPIN3, GNG10, SNORD77, DHRS3, LDHAL6A, BFSP1, SIX5, IQCH, ZNF26, MIR3131, PGR, PAK5, CGN, RNF168, ZNF222, CCNA2,
TADA1, MECOM, SLCO4C1, UTP25, BCL6, TAX1BP1, GREB1, GATA3, MESTIT1, NOTCH2NLA, KCND3, INKA2, ATP8A1, MIR4658, PIK3R3, LRIG2, CST2, PTPRG, VAMP4, STC2, CATSPERB, RPTOR, H2BC4, PART1, ZC3H8,
ZNF485, DTNA, SLC25A45, ZNF829, NFIB, SHISA9, ZBTB3, RHBG, PMF1, LINC00482, IHH, THUMPD3, COMMD7, FNDC3A, CLPB, BCL7C, LAMP2, MIR3148, RARA, PPEF1, ZNF518A, ARAP2, CREB3L1, MIR365B, TFE3,
ATP8B1, SLC5A11, MIR326, DNAH14, MAT1A, TMEM121, MACROD1, MIR4530, CLDN22, AGR3, ATP1B1, ALDH4A1, FBP1, SSR4P1, COBLL1, BTN3A3, TRUB2, TSLIG1, FOXJ3, GCNT2, LRRD1, BMS1, MSX2, IFT43, TMEM229A,
OLR1, TACSTD2, CCDC159, ANKRD2, ADARB1, ST8SIA4, GLG1, MLLT3, YWHAZ, TMED4, CDC27, MIR4269, BZW1, PDXDC1, CDS1, ROPN1B, GATA6, ATF1, TGS1, BANP, SLC7A6, ZAP70, IL38, KLC1, HS6ST2,
AP3S1, QPCTL, RARG, HSPB1, ZNF799, MATCAP2, EDN1, MIR375, PLA2G15, BCL2L2, SNORA17A, LIPT2, TTLL11, MIR4328, ZBTB2, SNORD114-1, IKBKE, DYNLT4, NAA80, TBL1X, DDX54, NIPSNAP1, MPP4, YEATS2, MIR4503,
CTNNAL1, TSPYL5, SLC35B3, MIR3664, CD58, UNC13D, LARP1, THSD4, GSPT1, INSIG1, MED12L, ZFPM1, DDI2, UBL4A, NADSYN1, HEXA, DAB2, PDE4D, SERHL, ITGA2, C1QTNF6, DCLK2, TRA2B, KL, ANKRD1,
ACP1, EPHA3, TIPE3, MST1P2, IVNS1ABP, STX16-NPEPL1, SLC25A28, ZNF765, SMUG1, APH1B, SLC37A3, IL24, RPN2, CENPP, S100A11, PRPSAP2, TNPO2, TMEM229B, SBK2, SNED1, TRIM33, BRAT1, SPRED2, CCNC, DHX30,
JARID2, PDZK1, TNRC18, EVI2A, RASEF, REPS1, GABPB1-IT1, NAB2, MFSD8, TRIM25, SASH1, AASDH, ADGRV1, MIR3150A, CATSPER3, NFKBIA, PERP, EPOR, EFCAB10, HDHD2, MBNL1-AS1, HCAR1, MYLIP, ZDHHC16, CRYBG1,
TBX3, ABCB1, MIR548O2, MT1A, SLC35D1, MAZ, SLC12A2-DT, TIFA, DZIP3, USP25, DECR1, SLC2A13, ATP6V0E1, ICAM5, SLC12A2, PXMP4, BAG3, ZNRF1, DMRT2, TPK1, CLDND1, DRC8, SNORD114-2, MAGI1, CIP2A,
SETD5, HYOU1, RAD1, POLR3E, LAMC1, ARL6IP1, OVOL2, PHLPP2, FOSL2, SCNN1A, COL25A1, RAET1L, IQGAP2, SKA2, ARMC9, CLDN5, AASDHPPT, HMG20B, SLC27A4, NAF1, SNORD127, SLC5A6, KCNMB1, SLC16A5, MKLN1,
NEK1, PRDM9, SMC4, MARCHF11, CIPC, SNRPE, MROH7, TPR, SHPRH, PMF1-BGLAP, CLEC4C, DBI, FSIP1, MIR554, HDAC7, ESRP1, OVOL1, COX19, ICAM4, IER3, USP9X, FOXN2, ZC3H4, NOL4, SPAG4,
LEO1, RPRD2, HNRNPL, MTM1, HSPE1-MOB4, CD109, PLAC1, SERPINB9P1, OXTR, XPA, ELP2, MIR563, SYBU, TRIM56, UNKL, MARCHF7, CALCR, CALM2, SMC5, LMTK2, ZNF141, FHIP2A, CREBZF, MAGI3, NRP1,
CADPS, SDCBP, SNORA17B, PRR18, CAV1, RBBP7, ANXA9, MIR24-2, SKIC3, NSUN6, RREB1, TP73, PLA2G4D, ABCA17P, TJP2, FST, ELF1, TMEM105, BCL2L1, KCNV1, STARD5, MIR200C, MIR3646, MRPL21, PEX3,
SREK1, CCDC83, HYAL4, CDC42EP4, HTR5A, ZNF331, NHLH2, MIR639, ECD, CDKL1, C1QTNF9, GPSM2, KLHL5, CAMK2G, ATG14, TAS2R13, EEF1A2, MAPK13, CT62, SYTL2, MIR4729, FAM32A, NHLRC4, CLTB, CRNDE,
SYF2, NPC2, PTMS, ELAPOR1, TMEM39A, KCNN4, SFXN3, CHST15, VSIG10, CSNK1A1, MIR545, XPO1, CYB5D1, TMEM14B, WDR27, OSR2, KBTBD7, STAT1, DNMBP, HAGH, GDPD3, HOXB4, TMEM116, GSX1, SHCBP1L,
SKIL, SSBP1, GALK1, AVIL, RNF213, IL22RA2, ZDHHC4, H4C3, SRPK1, GPALPP1, MIR4648, MRFAP1, PLA2G4F, MRPS33, CYP4F8, PLSCR4, WDR11, ITGB2, FOS, TAGLN2, UGT2B15, ARL1, ITGA3, TUBG2, AP3S2,
OSGIN2, WWC3, GPRC5A, MIR3935, FBLIM1, RGPD8, PRRC2C, IER5, ANG, IKZF2, LRATD2, ZNF322, CASP14, ZC3H13, LAMB2, MIR4713, PSMD7, KIF20B, SRCAP, TTC8, PPP6C, SNRPD2, LINC00479, MTMR4, ME3,
ZNF785, GCC2, RIGI, SLC6A19, PEX7, SMARCA5, KDM4B, ANXA6, MIR1284, SAMD4A, FMN1, PPP1R14D, MPST, LRBA, PTEN, SAE1, SMARCD2, BPIFA4P, METTL23, ZNF703, ARHGAP40, MIR548W, CYP1A1, BRAP, MIOS,
TAF1B, GAS5, RB1CC1, LINC00273, TBC1D3P1-DHX40P1, SACK1A, LCNL1, MET, SLC45A4, CLN3, FBXO43, MIR345, FAHD1, HGD, AMOTL1, NUFIP1, TASP1, DDX39A, DBR1, MIEF2, SHTN1, OR13J1, HYAL3, FMO9P, IFT80,
KRTAP2-1, KLF6, BCL3, FRG1BP, RHOBTB3, RAB20, PAWR, DENND2C, SH3GLB2, TMOD3, PRKDC, DNAJC13, TRIP12, SNORD104, PLEKHO2, DCLRE1B, H4C4, BTG1, RPL24, PABPC4L, CERS4, NETO2, STK40, FREM2, MYORG,
CRH, POR, DDIT4, DMBT1, EWSAT1, PRMT6, IL4, SOX5, PRDM4, TXN, KRT8, RAB11FIP3, SLC25A29, TMEM212, BOK-AS1, SLC25A43, ZHX2, PPP2R5E, PLRG1, GNAQ, SEPTIN8, KRT24, ASPA, PRR11, RFC3,
ALDH3A1, TSFM, PIK3CB, ARHGAP32, ZNF271P, ARID5B, MIR4258, CTSA, LGR5, FMR1-AS1, TSLIG3B, RFESD, NIPAL2, WDR6, CEP97, MTO1, RPL10A, PCED1B, TTC39A, ANKRD30BL, CYP3A43, HPRT1, RPS10P7, KAT2B, SCFD1,
EPS8, KRTAP3-1, DMPK, BATF, KIAA0930, GFER, IDH2, POLG, MANSC4, JUNB, CSK, DARS2, NEAT1, CYP51A1, ABCA10, TRAF5, DMAP1, SMG7, MATN3, SERPINA3, GRHL1, CCN5, PHACTR1, F7, KDM5B,
TM4SF4, NPNT, GALNT12, RAB24, DNAAF5, AASS, PECAM1, TBR1, ATG4C, TAF8, GSTP1, FOXA1, ZNF44, EXOG, MYC, LMCD1, SPHK2, MSMB, METAP1, PPP1R12B, DYNLRB1, TOB1, CCNP, NOCT, TMEM184A,
PRPF40A, SGPL1, MIR4675, MIR374A, ANP32E, BDKRB2, RNFT2, ISCA2, GLRX2, NUCB2, RRP15, ZBTB37, DBT, HSP90AA1, LRCH1, STAG1, TKTL2, ASF1A, ALDH3A2, PTGR1, USPL1, JUP, MUC5B, PTPRB, DAGLB,
SYT15, LAD1, ARID1A, EIF2B5, N4BP2, HMCN1, NDUFC2-KCTD14, SSH1, KTN1, UFL1, DNASE1L3, DCUN1D3, RBM15, MIR550A2, NAMPT, APBB2, COMMD1, ANKRD13C-DT, GMFB, IWS1, PTMA, KMT2E-AS1, AGR2, MFAP4, PARP4,
ANKRD22, RNF224, ATG9B, CAP2, DDX20, AQP1, MIR4638, HSPA4, NBPF10, ZNF507, ZBTB43, CST6, TOR1AIP1, TMEM168, LGALS8, MYO1B, MIR3193, CUEDC1, ADGRF4, HELB, ZMYND8, FLCN, PHF13, NCOA3, COMMD2,
STX19, CIB1, ZNF737, TMEM68, INTS12, LSR, TRIM34, SNORA50C, PTPN21, PRKCI, SLC25A24, MAP1S, ZNF48, IRAK2, NFATC4, SCAND1, RPL18, DCTN1, CIB3, ZNF410, WFDC13, GTF2IRD2B, TIPARP-AS1, MCAT, MIR324,
NOXRED1, SMAD5, INF2, RCAN3AS, SLC30A6, OBSL1, ZC2HC1A, SEMA4G, INSL6, GTF2IRD1, THPO, ARID2, FBXL18, ANKRD13C, MEIS1, RCSD1, BHLHE40, RXRA, REXO4, DENR, KPNA7, ZNG1E, ACAD11, SKA3, ADGRG6,
CSPG5, SULF1, CILK1, DSCR8, SNORD76, GALT, PLCXD3, VPS28, RAB26, LDHAL6B, HSPE1, HSD3B1, DDX41, LINC00111, MIR27A, RNF114, SCARNA6, SEMA3C, CRYGC, KCNB2, KBTBD3, PLPP4, ZNF45, KDM2A, VAPA,
MIR2117, SNORD49A, BRIP1, DHRS1, VEGFC, TNS1, SPINK4, TECR, MIR365A, ACAD9, MIR4435-2, MIR205, VTCN1, SNORA5B, MACC1, CYP4F3, AIF1L, GIPC2, CCT5, LY6E-DT, MIR4736, COQ8B, RAD18, RANBP2, CITED2,
DSCR4, PCM1, SCARNA2, KLHL28, ZP1, ZNF595, CD8A, PTPN22, B3GALNT1, RHOBTB2, ULK3, PA2G4P4, PDCL3, ESPNP, HIPK1, WIZ, ALAS1, ATP6V1F, ATG12, HPN, MGLL, VAV3, SNORD63, SLC39A10, IL11,
BRINP2, TMEM87A, RMDN3, RPS6, ARHGEF2, SNORA7B, RBM45, BSCL2, LRRC1, CCDC97, TNIP3, NKIRAS1, COX6C, PLAG1, TMEM177, ADCK1, COLEC12, MIR4654, FAM53C, FAM234B, ZNF337, ABCA12, TCHHL1, BCL9L, ARF3,
CPA3, CA12, SNORD54, FAM43A, NAA20, PA2G4, RNF43, PLEKHA6, SLC44A1, ABT1, MAGED2, ANKRD50, CRIP2, ELAC1, ACP3, MIR762, MIR550B2, PIKFYVE, ATF6, HNRNPK, ANP32A, EWSR1, ISG20, CPOX, TFB2M,
ISL1, CHRD, MBOAT1, PSAP, ARRDC4, ZMYND11, UNK, CHCHD7, TSPYL4, SH3RF2, RIPK2, HNRNPUL1, IRF2BPL, KCNK1, HEBP2, CFLAR, TMSB4X, TGOLN2, RPL15, CLIC3, STXBP4, OSBP, MIR663B, KRT13, RSBN1,
SCAF11, ME1, KCTD3, DOK5, B3GNT6, KCNE3, IGHMBP2, DNAJC5B, BTBD19, EBP, GARS1, MIR4314, TLE1, P2RX7, ALOX12B, ACBD4, DSCAM-AS1, DHRS7B, SLC7A2, CYP20A1, RBBP4, SMG7-AS1, MED13L, SMAD7, DLGAP1-AS1,
RRBP1, ITSN1, PRSS41, ESR1, GUSB, PEX13, CCNH, PPARD, FZR1, PAIP2B, LINC00112, SNRPB, ASIC3, MON2, CTF1, KCNG3, SULF2, RTTN, ACOT2, B3GNT8, COQ4, RPL32, PPP1R3C, CYB561, ABHD11,
ERCC6L2-AS1, EIF2AK3, UBQLN4, MIR1287, TTC13, SRD5A3, PSMA1, NXPE3, ADAMTS9, PRDX6, GADD45G, MYL12B, NOTCH1, TMTC2, CTBP2, MIR4674, LDLRAD1, SMAD5-AS1, MIR4423, PLAC8, NANP, TSPAN5, MIR4256, MIR4519, PRKAB2,
CASD1, TEAD4, DCTN6, CXCL9, ARHGAP12, SH3YL1, NEK2, MAP7, MIR4252, MTMR11, PDE3B, MYB, SDF2L1, RASAL1, STX16, ATP5PB, ADAM8, IL1R1, PNLIPRP1, SLCO4A1, AKAP1, TMEM106B, PCF11, FBXO36, S100A12,
CSKMT, AP4B1, CDK12, KDSR, NEMF, CHPF2, TENT5A, RARRES1, PKD2L2, BNC1, FAM20B, CDH1, KCNJ13, CDK18, CYP27B1, OLFML2A, PHF2, AURKA, RTEL1, GPD2, COX11, KLF10, RPL32P3, ACP6, ATOSA,
MIR3936HG, TMEM64, B4GALT5, KTN1-AS1, PKM, DDOST, B4GALT3, GPSM1, CLTC, RHOBTB1, MIR4698, ARHGAP10, EHMT1, RHCG, UBE2B, CCDC122, KMT5C, UCA1, DTWD1, FZD2, MIR23A, NMRAL1, CLCF1, TBC1D12, USP53,
PRPS1, OR4K5, LPP-AS2, BLNK, CAPRIN2, FILIP1L, AGO2, NHP2, MIR759, MBOAT2, NDFIP1, ZC3H12D, RBM39, NPTX2, SALL4, AFAP1, H3C3, DCDC2B, PTH1R, HSPD1, IL1RN, PIWIL3, WWOX, EVPL, GRB14,
RHBDD3, MIR4435-1, RCAN3, BMP5, P3H2, ZNF718, USP3, NR0B2, CARMIL1, MIR4725, PALS1, WDFY1, EID1, KBTBD2, AFF1, FBXO15, ZNF76, CNKSR1, SEPTIN12, TARS2, MDH2, STYXL1, MIR4669, VTA1, TSEN34,
NEU1, CMBL, CHML, OLMALINC, DRC4, ATP2A3, MIR149, LINC00222, CMTR2, PCDHA10, HSPA8, KLHL9, COQ5, MIR181C, PARD3B, RNF128, LINC-PINT, TMTC3, MDC1, KRT19, UBP1, SS18L1, ITGB6, GCH1, EML5,
RAB11B, ADAMTS12, THOC6, HABP2, MYNN, CD9, PTPRQ, SMARCA1, EDN2, MAL2, SLC26A9, CLDN4, AGFG2, RMI1, MBLAC2, ASAH1, SNX24, CDCA7L, CUL3, TMED10, CKS1B, TRAF4, KRT23, GUCA2A, PRR15,
IGFL4, CLU, LRRC58, HES5, SNORD88B, SEPSECS, PIP5K1A, TRIL, TTC9, UIMC1, PSMA7, FER1L4, TPBG, MIR550A1, PAX9, RBM8A, BAHCC1, VCPKMT, PARD6B, RDH16, EIF4E, TMPRSS11E, CCNF, KRTDAP, BCL7A,
TIPARP, MRPS11, PDE1B, TNFRSF18, KRT3, LFNG, MIR4469, TIMM21, SGK3, NUP205, S100P, PIK3C2G, ZNF670-ZNF695, KIF12, ANLN, GUCA2B, NEURL2, BRIX1, BCAP29, ATP23, MESP2, UBALD2, CRIP1, LINC00520, SNORD74,
ZG16B, NDUFC2, KIAA1191, DCUN1D5, SHC1, MIR21, HEXIM1, RPS19, CNOT8, GADD45A, TNS3, TANK, PREX1, RTEL1-TNFRSF6B, MRPL44, COX16, DHRS7, SLC36A2, MIR550B1, SNORD35B, ZSCAN26, N4BP3, WWP1, ABCC5, NAA38,
BMPR2, RAD23B, ECSIT, ZNF823, SIRT4, IQCE, ATP8B4, SNORD125, ZYX, ATPSCKMT, CAPN5, EBLN3P, MIR1293, YIPF3, VMP1, PRKAR1B, PFDN1, LIPA, PTRH2, MDM4, TFF1, AFF4, MIR4472-2, IL7, CELSR2,
THAP3, ZBED5, IFT56, CHMP1A, ELOVL5, IL6ST, ARHGAP35, WDPCP, ITGB4, LANCL2, TFF3, NUDT16L2P, RPS11, PHF6, HAT1, RGPD5, SLC23A2, MIR3654, MRPL46, HOGA1, NVL, IGFBP3, ARHGEF1, TAOK3, PDHX,
MIR4471, TJP1, TBC1D10B, RND3, MBNL1, MBOAT7, TAL2, HSPH1, ERP29, ZNF219, IFRD1, SYDE2, B4GALT1, CDK17, LATS1, NRK, AHCY, RPL35, PRUNE1, FAM151B, PSMD6, IL20, NUDT3, PPA1, ADAR,
COBL, ECH1, FKBP4, IDS, PPP3CC, ELF3, ZDHHC5, HSF1, EFCAB14, SRI, TRIM62, RNF39, CELA2A, ESYT3, PTP4A2, LPP, SNORD114-3, SLC38A2, BPIFB2, KRTAP3-2, GRK6, OSBPL6, MIR3684, UGT1A6, PATJ,
ZNF670, KCNK2, RDX, RANBP9, PUS10, TMEM185B, LARP4, SNORA7A, FAM149B1, ZBTB26, MUC20, ATOX1, TST, CCND1, FBXO11, GTF3A, ZFAND3, UBE2D1, BRWD1, GTSF1L, TPD52L2, ZNF444, ZNF341, IGSF3, SHC3,
CNST, MCCC2, ATXN7, NRAP, SNRNP70, TNFRSF12A, SIKE1, MGP, SPTSSB, ANXA2, GNB1L, CD63, TGFBR2, PDZD2, SIGLEC5, ABCC11, PRKCH, ARV1, MIR3150B, CHD6, SLC38A1

Experiment (factor, cell type, genome): GATA3 MCF7 HG19
